GOBP_ESTABLISHMENT_OF_PROTEIN_LOCALIZATION_TO_EXTRACELLULAR_REGION
Homo sapiens, MSigDB 2026.2.Hs, GO biological process

establishment of protein localization to extracellular region

Exact source: GO:0035592

Members (326):
AACS, ABAT, ABCA1, ABCA12, ABCC8, ABCG1, ACHE, ACSL4, ADAM8, ADAM9, ADCY5, ADCY8, ADCYAP1, ADORA2A, ADRA2A, ADRA2C, ADTRP, AFM, ALDOA, ALOX5, ANG, ANKRD1, AP1B1, AP1G1, AP1M2,
AP1S1, APBB1, APBB3, APOE, ARF6, ARFGAP3, ARFIP1, ARL4D, ARRB1, ATP13A2, BAD, BAIAP3, BLK, BLOC1S6, BMAL1, BMP6, BMP8A, BRSK2, BSG, C1QTNF3, C2CD2L, CACNA2D1, CACNG4, CAMK2G, CAMP,
CANX, CAPN10, CARTPT, CASR, CAVIN1, CCL5, CCN3, CD200, CD2AP, CD33, CD38, CDK16, CELA2A, CGA, CHGA, CLOCK, CLSTN3, CLTRN, CPLX1, CPLX3, CPT1A, CRLF1, CTAGE1, CTAGE15, CTAGE4,
CTAGE6, CTAGE8, CTAGE9, CYB5R4, CYP51A1, DISP1, DNAJC1, DNM1L, DOC2B, DPH3, DRD2, DRD3, DRD4, DYNLL1, EDNRB, EFNA5, EIPR1, ENSA, EPHA5, ERP29, EXPH5, F2R, F2RL1, FAM3B, FAM3D,
FFAR1, FGA, FGB, FGG, FOXA2, FOXO1, FRMD4A, FSHB, FSHR, G6PC2, GAL, GCG, GCK, GHRL, GIP, GIPR, GLUD1, GNAO1, GNAS, GNAZ, GOLPH3, GOLPH3L, GPER1, GPLD1, GPRC6A,
GSDMD, HADH, HCAR2, HLA-DRB1, HMGCR, HNF1A, HNF1B, HNF4A, HPS6, IDH2, IER3IP1, IFNG, IGF1, IL12A, IL12B, IL13, IL1A, IL1B, IL6, IL6R, IL6ST, INHBB, INS, IRS1, IRS2,
ISL1, JAGN1, JAK2, KCNA5, KCNB1, KCNJ11, KCNK16, KLF7, KRT20, LRRC32, LRRC8A, LTBP1, LTBP2, MAFA, MCU, MIA2, MIA3, MIDN, MIR146A, MIR199A1, MIR199B, MIR19A, MIR19B1, MIR29B1, MIR30C1,
MIR766, MIR93, MLXIPL, MON1A, MRGPRE, MTNR1B, MTTP, MYH10, MYO18A, MYRIP, NADK, NAGPA, NECAB3, NEGR1, NEUROD1, NFKBIZ, NKX6-1, NLGN2, NMU, NNAT, NOS2, NPFF, NR0B2, NR1D1, NR1H3,
NR1H4, OLFM2, OPRM1, OR51E2, OSBP, OXCT1, P3H1, PARK7, PCK2, PCSK5, PDE1C, PDE8B, PDIA4, PDX1, PER2, PICK1, PIM3, PLA2G1B, PLA2G6, PLEK, POFUT3, POFUT4, PORCN, PPARD, PPARG,
PPIA, PPID, PPP3CB, PPY, PRF1, PRKACA, PRKACB, PRKACG, PRKCA, PRKN, PSMD9, PTPN23, PTPRN, PTPRN2, RAB11B, RAB11FIP1, RAB11FIP2, RAB11FIP3, RAB11FIP5, RAB27A, RAB3A, RAC1, RAPGEF3, RAPGEF4, RBP4,
RCN3, REST, RFX3, RFX6, RHBDF1, RHBDF2, RIMS2, RPH3AL, RSAD2, SAA1, SCG2, SEL1L, SELENOT, SERGEF, SIRT3, SIRT4, SIRT6, SLC12A2, SLC16A1, SLC25A22, SLC2A2, SLC30A8, SLC4A8, SLC8B1, SLC9B2,
SNAP25, SNAPIN, SNCG, SNX19, SOX4, SRI, SRRM3, SSTR5, STEAP3, STX1A, STX4, STXBP4, SVBP, SYBU, SYT4, SYT7, SYTL4, TACR2, TANGO2, TANGO6, TARDBP, TCF7L2, TFAP2B, TGFB1, TGFB2,
TGFB3, TLR2, TLR4, TM7SF3, TMED10, TMEM167A, TMEM181, TMEM258, TNF, TREM2, TRPA1, TRPM4, TRPM5, TUNAR, TVP23A, TVP23B, TVP23C, UCN3, UCP2, UNC13B, UQCC2, VEGFC, VIP, VPS35, WLS,
ZBED6
